Organism: Homo sapiens
Source: Harmonizome dataset GeneRIF Biological Term Annotations
Set type: biological term
Association: gene-biological term associations from literature-supported statements describing functions of genes
Measurement: association by literature curation

Genes (10):
- SHC4 (SHC adaptor protein 4)
- PTGS2 (prostaglandin-endoperoxide synthase 2)
- SPTB (spectrin beta, erythrocytic)
- IGHA1 (immunoglobulin heavy constant alpha 1)
- EPB41 (erythrocyte membrane protein band 4.1)
- IGF1 (insulin like growth factor 1)
- POLB (DNA polymerase beta)
- EP300 (EP300 lysine acetyltransferase)
- UTRN (utrophin)
- NTS (neurotensin)

Set: ch2
